Organism: Caenorhabditis elegans
Source: Alliance of Genome Resources curated wild-type expression

Genes expressed here (25):
- fem-3 (Sex-determination protein fem-3): (Nematoda Life Stage, in situ reporter) PMID:16254074
- catp-7 (Cation-transporting ATPase): (Nematoda Life Stage, expression assay) PMID:29547664
- spe-41 (Transient receptor ion channel domain-containing protein): (Nematoda Life Stage, immunohistochemistry) PMID:22425620
- inx-11 (Innexin;Innexin-11): (Nematoda Life Stage, in situ reporter) PMID:19621339
- spe-38 (uncharacterized protein): (Nematoda Life Stage, immunohistochemistry) PMID:15930110
- spe-12 (uncharacterized protein): (Nematoda Life Stage, immunohistochemistry) PMID:10224255
- hsp-16.2 (Heat shock protein hsp-16.2;SHSP domain-containing protein): (Nematoda Life Stage, immunohistochemistry) PMID:11001875
- htas-1 (Histone H2A): (Nematoda Life Stage, in situ reporter) PMID:32550502
- his-58 (putative histone H2B 4): (Nematoda Life Stage, in situ reporter) PMID:32550502
- gipc-2 (PDZ domain-containing protein): (Nematoda Life Stage, immunohistochemistry) PMID:30990821
- inx-12 (Innexin-12): (Nematoda Life Stage, in situ reporter) PMID:19621339
- snf-10 (Transporter): (Nematoda Life Stage, in situ reporter) PMID:24929237
- catp-6 (Cation-transporting ATPase 13A3;Cation-transporting P-type ATPase N-terminal domain-containing protein;putative cation-transporting ATPase catp-6): (Nematoda Life Stage, in situ reporter) PMID:29547664
- gipc-1 (PDZ domain-containing protein): (Nematoda Life Stage, immunohistochemistry) PMID:30990821
- hsp-12.6 (SHSP domain-containing protein): (Nematoda Life Stage, immunohistochemistry) PMID:11001875
- fer-1 (C2 domain-containing protein;Sperm vesicle fusion protein fer-1): (Nematoda Life Stage, immunohistochemistry) PMID:16735442
- rmd-6 (Regulator of microtubule dynamics protein 1): (Nematoda Life Stage, immunohistochemistry) PMID:40838123
- msp-3 (Major sperm protein 3): (Nematoda Life Stage, immunohistochemistry) PMID:27257608
- spe-10 (Palmitoyltransferase spe-10): (Nematoda Life Stage, immunohistochemistry) PMID:16143610
- comp-1 (Protein kinase domain-containing protein): (Nematoda Life Stage, in situ reporter) PMID:25789512
- spe-9 (Sperm transmembrane protein 9): (Nematoda Life Stage, immunohistochemistry) PMID:15282160; (Nematoda Life Stage, immunohistochemistry) PMID:14653860
- rmd-3 (Regulator of microtubule dynamics protein 1): (Nematoda Life Stage, immunohistochemistry) PMID:40838123
- ced-4 (Cell death protein 4): (Nematoda Life Stage, immunohistochemistry) PMID:21886181; (Nematoda Life Stage, immunohistochemistry) PMID:10231789
- csr-1 (Piwi domain-containing protein): (Nematoda Life Stage, immunohistochemistry) PMID:24360276
- spe-36 (EGF-like calcium-binding domain-containing protein): (Nematoda Life Stage, expression assay) PMID:37453426

Structure: spermatid
An immature sperm cell which undergoes morphogenesis to form mature, amoeboid sperm.
Identifier: WBbt:0006800
Parent terms: is a germ cell
